Bordetella pertussis Tohama I: curated Gene Ontology annotations
Source: UniProt-GOA
Evidence codes: EXP inferred from experiment; IDA direct assay; IPI physical interaction; ISS sequence or structural similarity

cell outer membrane (cellular component, GO:0009279)
- brkA (BrkA autotransporter): located in, EXP PMID:10482528

cell surface (cellular component, GO:0009986)
- brkA: located in, EXP PMID:12511495

extracellular region (cellular component, GO:0005576)
- brkA: located in, EXP PMID:12511495
- cya (Bifunctional hemolysin/adenylate cyclase): located in, EXP PMID:2542030

plasma membrane (cellular component, GO:0005886)
- ptlH (Type IV secretion system protein PtlH): located in, EXP PMID:17339350

L-tryptophan catabolic process (biological process, GO:0006569)
- kynA (Tryptophan 2,3-dioxygenase): involved in, ISS
- kynB (Kynurenine formamidase): involved in, ISS

cAMP biosynthetic process (biological process, GO:0006171)
- cya: involved in, IDA PMID:2542030

glycerol metabolic process (biological process, GO:0006071)
- glpK (Glycerol kinase): involved in, ISS

hemolysis in another organism (biological process, GO:0044179)
- cya: involved in, IDA PMID:17148436; involved in, IDA PMID:8077197

lipid A biosynthetic process (biological process, GO:0009245)
- pagP (Lipid A acyltransferase PagP): involved in, ISS

positive regulation of cytosolic calcium ion concentration (biological process, GO:0007204)
- cya: involved in, IDA PMID:17148436

symbiont-mediated activation of host G protein-coupled receptor signal transduction (biological process, GO:0141104)
- ptxA (Pertussis toxin subunit 1): involved in, EXP PMID:17562776

symbiont-mediated activation of host MAPK cascade (biological process, GO:0141071)
- ptxB (Pertussis toxin subunit 2): involved in, EXP PMID:17562776

symbiont-mediated cAMP intoxication of host cell (biological process, GO:0141042)
- cya: involved in, EXP PMID:18426886

ACP-dependent peptidyl-lysine N6-palmitoyltransferase activity (molecular function, GO:0140771)
- cyaC (Protein-lysine palmitoyltransferase CyaC): enables, EXP PMID:11031260; enables, EXP PMID:33011179; enables, EXP PMID:32461253

L-tryptophan 2,3-dioxygenase activity (molecular function, GO:0004833)
- kynA: enables, ISS

O-palmitoyltransferase activity (molecular function, GO:0016416)
- pagP: enables, ISS

adenylate cyclase activity (molecular function, GO:0004016)
- cya: enables, IDA PMID:17148436; enables, IDA PMID:2542030; enables, EXP PMID:2050107

arylformamidase activity (molecular function, GO:0004061)
- kynB: enables, ISS

channel activity (molecular function, GO:0015267)
- cya: enables, IDA PMID:8077197

glycerol kinase activity (molecular function, GO:0004370)
- glpK: enables, ISS

heme binding (molecular function, GO:0020037)
- kynA: enables, ISS

peptidyl-lysine N6-palmitoyltransferase activity (molecular function, GO:0018031)
- cyaC: enables, IDA (has input UniProtKB:P0DKX7; directly positively regulates hemolysis in another organism) PMID:33011179; enables, IDA (has input UniProtKB:P0DKX7; directly positively regulates hemolysis in another organism) PMID:32461253; enables, IDA (has input UniProtKB:P0DKX7) PMID:11031260

protein binding (molecular function, GO:0005515)
- vag8 (Autotransporter domain-containing protein): enables, IPI with UniProtKB:P05155 PMID:28742139

protein homodimerization activity (molecular function, GO:0042803)
- hemF (Oxygen-dependent coproporphyrinogen-III oxidase): enables, ISS

protein-exporting ATPase activity (molecular function, GO:0008564)
- ptlH: enables, ISS

transaldolase activity (molecular function, GO:0004801)
- tal (Transaldolase): enables, ISS
